Organism: Xenopus tropicalis
Source: Gene Ontology annotations
Aspect: molecular function
Evidence codes: IEA electronic annotation

Genes annotated directly (1):
- aptx (aprataxin): enables, IEA

GO term: DNA-3'-diphospho-5'-guanosine diphosphatase activity
Catalysis of the reaction: a 3'-end 2'-deoxyribonucleotide-3'-diphospho-5'-guanosine-DNA + H2O = a 3'-end 2'-deoxyribonucleotide 3'-phosphate-DNA + GMP + 2 H+.
Identifier: GO:0120108
Synonyms: DNA-3'pp5'G guanylate hydrolase
Parent terms: is a pyrophosphatase activity
